Factor: SS18L1 (SS18L1 subunit of BAF chromatin remodeling complex)
Species: Homo sapiens
Database: ChIP-Atlas target genes
Method: ChIP-seq peaks within 1 kb of the transcription start site, averaged over public experiments; at most 1,000 genes are listed

Genes ranked by mean peak score (1000):
STK17A, SYPL1, SNRPB, CSNK1D, RAB22A, EXD1, CHP1, UNK, ZSCAN30, ARRDC3, RNF187, PREPL, CAMKMT, HUS1, RPL5, GSN, RPS3, EIF4G3, ENOSF1, SEPTIN9, CFAP410, NPAS4, SLC9D1, DCUN1D2, SYNRG,
RNF220, SNAPC5, TEAD1, RPL29, WRAP53, GET4, ZNF784, SEC31A, THAP9, MTF2, ODC1, SPATC1L, NBN, SLC35E2A, RPL17-C18orf32, RPL17, NRAS, HEMK2, DCP1B, RNPS1, ZYX, C18orf32, TLE1, PEX39, DHCR24,
IGSF8, RPS3A, ARSA, COXFA4, KLHL5, FAM131B, GINS4, AVPI1, AP1S1, TXLNA, DHX8, LAMTOR3, RPS7, PIP4P2, CLTC, RPL27, ALDH7A1, RAB14, LATS1, ANKRD31, LAMP1, PTPN14, KRABD2, CCT7, OSBPL1A,
S100A2, SH3RF2, SCFD1, WSB1, ATG16L1, SCAMP3, POLG2, MATR3, LOC389831, KIDINS220, SECISBP2, TMEM53, ARMH1, ZNF77, ABCC6, TMEM18, HECA, SUMF2, LRRC37A3, HNRNPD, COQ2, ABI2, CLPB, SRA1, COMMD1,
CCT4, SKIDA1, ARHGAP19, MYL12B, KCTD14, ZC3H10, LOC112694756, PUM1, MRPL53, POR, LATS2, SSBP2, GTF2H2C, GPATCH8, SLC35A4, APBB3, ZNF621, STAT1, WWC2, KATNA1, CBX5, NAT10, SLC2A8, PTP4A1, RIT1,
SDE2, GALE, METTL15, KIF18A, PGAM1, GOLGA7, FLOT1, COX18, PIM1, ARL4A, HEXA, EBAG9, SMPD1, DNAJC9, DDB2, PCLO, ZNF57, POLR2J3, H4C15, H4C14, LPCAT3, GTF2H2C_2, SDC4, H1-2, PRKCI,
NBPF1, MARCHF8, LOXL2, H3C2, STX18, WTIP, CLU, HIBADH, TMEM126A, RPL7A, MED22, RIC8B, ZNG1E, PGM2L1, GARS1, PICALM, TIPIN, POFUT3, DBI, C2orf76, NT5DC2, POC1A, MIPOL1, FAM227B, DTWD1,
GMFB, PLK1, SVBP, ERMAP, MRPS28, GTF2H2, PRRC2B, HNRNPA2B1, CBX3, DYNLL2, KAT8, TESK2, RPL3, NRL, DCAF11, PLD6, MTERF1, CDCA7L, RPL35, ARPC5L, PIP5KL1, TRMT10A, SEC24B, MTTP, CPPED1,
SLC25A35, PIKFYVE, MRPL44, SYCE2, ZBTB37, H4C12, PSTK, UQCC6, PPM1D, POLA2, SMIM14, DHDDS, ZNF438, NSUN4, ATG101, ATF7-NPFF, ATF7, ZNF219, COQ7, DDAH2, CCDC34, USP15, SOCS5, ANKAR, DR1,
RABEP1, MIOS, ERN1, RPS14, GTF2IRD2B, TDRD7, PPIL1, H4C11, PTP4A2, AKIRIN1, PLK3, LPIN1, PRRC2A, HP1BP3, C5orf24, GPCPD1, FAABTP, CREM, SIK3, FXR1, PIK3R3, H2BC12, H2AC12, CSNK1E, VPS37B,
RBM4B, C6orf89, DCK, MDM4, ZNG1C, ADAMTS3, C15orf61, CUL7, ZNF609, ASCC2, CCDC7, SYDE2, RASAL2, THNSL1, ZSCAN9, PPIE, GSTP1, CHAF1B, ACER2, RIC1, H3C6, TBC1D5, SEC62, LIMS1, ERCC5,
NRXN2, ARHGEF3, TSC22D4, CA11, DZIP3, CIP2A, MND1, PKD2L2, SRI, RPL11, RPL23, LARP1, ZNF24, IRF2, CENPH, FABP6, CAPS2, BACC1, SRSF10, ITGB1, PPIB, B3GALT4, DNAJB12, UPF3A, NOC3L,
AHCYL2, HMGB1, SEMA3C, PXMP2, POLE, AGA, TMEM9, OTUD7B, CD82, AMOTL2, BLOC1S1, THAP1, CCDC88A, CIMAP1D, PAXIP1, YTHDF2, NOLC1, ZNF185, KLHL12, TANK, TMEM87B, THEM6, NFE2L2, MAPK1IP1L, HBP1,
CAMTA1, EML4, SYS1, RHOC, SP1, RRN3, BAG3, ZNF770, KANSL3, MRPL45, DUSP1, CHMP4A, TRIM62, AHCYL1, EPB41L5, C14orf119, ACIN1, NUDCD1, MED23, CAVIN1, INAFM2, BCAM, ZFAND6, PYGO2, LOC101928120,
ABHD4, LNPEP, HSP90AA1, ZNF555, ASMTL, ZNG1F, VRK2, TPR, ODR4, RPS29, MEMO1, COX20, CHURC1-FNTB, CHURC1, BZW2, ANKMY2, PRKRIP1, ORC2, AP3B1, SGF29, EIF3D, CELSR3, TBCD, PRKAG2, EDC4,
TPM1, USPL1, USP37, CNOT9, SIRT1, SIK2, MVK, BAZ2A, NUMBL, STAG1, FARP2, INIP, COMMD9, ZDHHC20, SETD9, DENR, ATP11A, MAP2K5, LMBRD1, DGAT2, CHCHD3, AHI1, TGFBR3, MTDH, TTC4,
MRPS31, MATCAP2, NFKBIA, PRKAG1, CLTA, ANKRD50, FBRS, PNKD, SCRIB, CD300LG, MTCH1, ESYT2, AKAP10, SCAP, H2AC21, CDC7, DEDD, CMIP, USP25, ATG10, SREK1, ILRUN, H2BC4, H2AC6, EIF3C,
CDK19, AMD1, WASL, SDHB, H3C8, ZNF524, VEZF1, FIZ1, LTV1, BDNF, PRDX1, CENPE, COQ10A, RFX3, FBXO33, ACAD9, KAT5, DNAJC5, MMAA, HELLS, UEVLD, SHOC2, BBIP1, H3C3, DISP3,
SERPING1, RNF7, RERE, ANLN, KDSR, PXT1, KCTD20, IL12B, SOD2, PAFAH2, IQCH, FBXO42, AAGAB, SLF2, PABPN1, KMT2E, CDC73, PTPN1, PDHB, ACACA, NXF1, GAS2L3, MADD, H2BC8, H2AC8,
DLGAP4, PNRC1, CHAMP1, MARCHF7, PDE4A, TESMIN, ACOX3, ZNF384, VCPKMT, HMBS, DDX5, C10orf143, PEF1, VARS2, CLK1, SMC1B, RIBC2, HSPE1-MOB4, HSPE1, HSPD1, SLC25A16, PUS10, PEX13, DENND6A, RFC1,
PEX3, ADAT2, EVI5, BTBD10, TRDMT1, H3C7, TENT4A, ACSL3, SDR39U1, FAM53C, CDC25C, FRAT2, CWC25, NCOA2, TXNL1, DGLUCY, UNC119, SREBF2, ATP13A3, CCDC107, ARL6IP1, BRAF, RBM7, C11orf71, THAP3,
H4C9, PARK7, NDUFAF6, PDE4DIP, STPG1, NIPAL3, BAZ2B, RIPOR3, NUBP1, VPS37C, PLEKHA8, TJP3, GSTO2, EBI3, RGPD8, RGPD6, RGPD5, MT2A, ZNF76, RWDD1, MOV10, SPPL2A, KIAA1586, CFAP54, TAF6L,
COQ10B, ETHE1, ADNP, ATXN1L, UBE2D3, TACC1, RTF2, REXO4, GSR, MON1A, ZC3H11A, CCDC59, FOXK1, CRADD, STARD4, SNAPIN, LPCAT4, SESN1, LPIN2, CEP57L1, MME, H1-4, SAV1, GXYLT1, AP2S1,
N4BP2, BCAP29, TIMELESS, NFAT5, ZNRF1, USP32, STX16, DDX59, POLR1F, SPATA1, GNG5, ENTPD5, BBOF1, GDF5, CCDC83, RPL12, LRSAM1, WDR89, DYRK1A, ZNF507, NIT2, RPS15A, PLEKHO2, AMOTL1, NAPEPLD,
PABPC4, DRC8, AP5Z1, RPL32, POGLUT3, HBS1L, ACAA2, DVL2, COPS7B, SLC25A51, PRR19, PAFAH1B3, KAT6A, CBLL1, FRG1, POT1, CCNG2, CCDC134, TMSB10, POLR3H, MTG1, SREBF1, GLCCI1, ARL8B, ZSCAN26,
EIF2D, ATP9B, ZBTB26, NAF1, RPL22L1, NET1, KHDRBS1, LSM2, TSN, SERINC5, RSPH10B2, RSPH10B, ERBIN, DCAKD, DAGLB, RANBP2, ZFAND2B, ST3GAL5, RPS19, PPFIA4, MCOLN1, CAND1, KATNBL1, SPAG17, MALSU1,
TMEM200B, SCD, SPAG16, DIAPH1, IKZF5, ACADSB, TBL1XR1, SRSF11, IFT88, ECT2, PHACTR2, OPN3, NPHP1, CHML, SPNS1, PPP3CB, MAD1L1, SELENOH, TEP1, GGA2, FANCG, FBXW8, USP22, JUND, ETFA,
TMEM14B, RPS10-NUDT3, RPS10, ASCC1, ANAPC16, PXK, TPST2, TRMT44, TAF6, TSLIG3A, CNPY4, ATP5MC2, PSMG1, ZCCHC4, SMARCC2, RAB11B, FNTA, CDKN1B, ASAP1, TRAPPC3, IGF2R, RLF, DTWD2, ZNF484, ICE2,
HLCS, FBXO46, SLC38A2, KAT7, MLF1, SLC60A2, KLF2, DPY19L4, PNP, CYCS, ANXA6, RPL9, LIAS, CTH, DYNC2H1, TGOLN2, SMIM20, TRNAU1AP, KCNH1, THUMPD3, OGG1, NIPSNAP2, ACAT1, BTBD1, WDFY2,
TIMM17A, THRAP3, ARFGAP2, NHEJ1, CEP112, WASHC2A, FHIP2A, TUBGCP5, TMEM106B, SBNO1, FAM161B, COQ6, DHPS, ZSWIM7, TTC19, RPS20, NUP42, CNTRL, CCDC97, AFF4, FKBP3, ARF3, STK11IP, NUDT17, DHRS12,
ZNF143, SDCBP, ZMYM6, ADAM17, SLX1B, SLX1A, DLG1, BOLA2B, BOLA2, LYRM2, NPAT, ATM, SHB, PHLDA1, CCZ1B, TOP3B, NUCKS1, PAK2, PALS1, USP3, RABGGTA, CREBL2, CHD1L, NADK2, LDHA,
IFRD1, CZIB, SULT4A1, POMZP3, ZNF655, HAX1, RGS9, ANKRD40, PPP2R2A, NR1H2, GPAM, SNX8, NUF2, CCN2, TUBB, NPC1, DHRS11, B3GAT3, VPS45, MRPL48, HSCB, CHEK2, CEP135, POLE4, ANAPC4,
GCN1, TAF1D, PON2, BKGD, MSI2, TCTA, RHOA, POLI, ASF1A, TBPL1, RFX5, RFC5, PTDSS1, MTERF3, ZNF214, UBA6, SELENOM, NLRP14, LRRC8C, ANKRD46, SERTAD2, RAPGEF6, DYNC1LI2, NMNAT1, LZIC,
ID1, H2BC14, H2AC14, UMAD1, SRXN1, SLC27A1, IDH1, ZBTB34, DNAH2, ABT1, ZNF721, PIGG, FBXL5, ZHX1-C8orf76, ZHX1, TARS1, RPN2, PGAM5, MROH8, RPS27L, AMZ2, UBR4, GNAI2, NUDCD2, HMMR,
ZCCHC3, TRMO, SOWAHC, SEPTIN10, NUAK1, CCDC30, LDAH, H4C4, SGSM3, PHF1, MSRB2, PRDX4, PRKN, PCNX4, PACRG, ACADM, AASDH, WTAP, RGL1, CDKL3, ARPC5, SLX4IP, RABGAP1, PSEN2, PROS1,
NRDE2, GCFC2, ATP7B, ALG11, ZNF428, TIGD1, PFKM, EIF4E2, DUSP16, CUL3, LSM14B, WDHD1, SOCS4, ZNRF2, USP2, PACRGL, FBXL13, CISD2, ARMC10, H2BC9, MRO, MAD2L1BP, ITGAV, IDE, VAMP3,
CLCN3, CCN1, CAST, NLE1, FDXACB1, CFAP68, ATR, USP33, SETD5, PPP1CB, PANK2, MSH3, DHFR, TIGD4, FBXO17, ARFIP1, ZNF790, RBM47, PUF60, LOC390877, GTF2F1, POLR1H, LRRC40, BOLA2-SMG1P6, DGKH,
ATP6V0A1, UBE2B, TSNAXIP1, RANBP10, YAP1, SNX21, TUT4, TCAF1, NOTCH2NLB, NF1, H2BC21, GFM1, ATXN7L2, TXNDC11, OGA, MFF, CAPN2, ADK, RBKS, GMNN, CLDND1, BABAM2, SZRD1, POLD3, PIP4K2B,
KMT2A, DMTF1, ACOT7, SUSD6, SNX30, SIRT2, NFKBIB, RPL26, PRPF40B, BPHL, SRSF2, MFSD11, ATXN3, TMEM230, TEAD4, DDX19B, BMF, TNRC6A, RNF145, NAA50, GOLGA1, FAM131A, ATP6V1A, TCTN3, HINFP,
PMF1-BGLAP, PMF1, PIMREG, SLC61A1, SLC30A7, EXTL2, WDR41, RMND5A, PRKAB2, KDM1A, AKAP11, MINDY2, ANKRD6, UBE2L5, SYDE1, RPS16, NOD1, CETN3, UBL7, SRP14, NABP1, USP4, PHTF1, PBK, GTF3C3
